ARSK
Homo sapiens, miEAA, miRTarBase mature

microRNAs (120):
hsa-miR-10a-5p, hsa-miR-10b-5p, hsa-miR-1207-5p, hsa-miR-127-5p, hsa-miR-1273h-5p, hsa-miR-1304-3p, hsa-miR-149-3p, hsa-miR-149-5p, hsa-miR-1827, hsa-miR-190a-3p, hsa-miR-208a-5p, hsa-miR-208b-5p, hsa-miR-214-5p, hsa-miR-216a-5p, hsa-miR-24-3p, hsa-miR-2681-5p, hsa-miR-3064-5p, hsa-miR-30b-3p, hsa-miR-30c-1-3p, hsa-miR-30c-2-3p, hsa-miR-3122, hsa-miR-3135a, hsa-miR-3135b, hsa-miR-3153, hsa-miR-3163,
hsa-miR-34b-3p, hsa-miR-3612, hsa-miR-3614-5p, hsa-miR-3652, hsa-miR-3663-5p, hsa-miR-3689a-3p, hsa-miR-3689b-3p, hsa-miR-3689c, hsa-miR-381-5p, hsa-miR-383-3p, hsa-miR-3913-5p, hsa-miR-3928-5p, hsa-miR-3929, hsa-miR-4284, hsa-miR-4430, hsa-miR-4443, hsa-miR-4455, hsa-miR-4478, hsa-miR-4505, hsa-miR-450a-1-3p, hsa-miR-450a-5p, hsa-miR-4527, hsa-miR-4639-5p, hsa-miR-4649-3p, hsa-miR-4722-5p,
hsa-miR-4728-5p, hsa-miR-4736, hsa-miR-4737, hsa-miR-4763-3p, hsa-miR-4768-3p, hsa-miR-4772-3p, hsa-miR-4794, hsa-miR-485-5p, hsa-miR-5011-5p, hsa-miR-504-5p, hsa-miR-510-3p, hsa-miR-541-3p, hsa-miR-556-3p, hsa-miR-5584-5p, hsa-miR-5585-3p, hsa-miR-5589-5p, hsa-miR-5693, hsa-miR-5787, hsa-miR-6077, hsa-miR-650, hsa-miR-6500-3p, hsa-miR-6503-5p, hsa-miR-6504-5p, hsa-miR-6513-5p, hsa-miR-6514-3p,
hsa-miR-654-5p, hsa-miR-656-3p, hsa-miR-664a-5p, hsa-miR-665, hsa-miR-6722-5p, hsa-miR-6733-5p, hsa-miR-6736-3p, hsa-miR-6739-5p, hsa-miR-6753-3p, hsa-miR-6772-5p, hsa-miR-6776-5p, hsa-miR-6779-5p, hsa-miR-6780a-5p, hsa-miR-6785-5p, hsa-miR-6787-3p, hsa-miR-6788-5p, hsa-miR-6799-5p, hsa-miR-6802-5p, hsa-miR-6806-3p, hsa-miR-6808-5p, hsa-miR-6811-3p, hsa-miR-6815-5p, hsa-miR-6842-3p, hsa-miR-6847-3p, hsa-miR-6865-5p,
hsa-miR-6873-5p, hsa-miR-6883-5p, hsa-miR-6884-5p, hsa-miR-6885-3p, hsa-miR-6890-3p, hsa-miR-6893-5p, hsa-miR-7106-5p, hsa-miR-7107-3p, hsa-miR-7150, hsa-miR-7160-5p, hsa-miR-7843-3p, hsa-miR-7847-3p, hsa-miR-7848-3p, hsa-miR-7977, hsa-miR-8080, hsa-miR-8087, hsa-miR-887-5p, hsa-miR-891b, hsa-miR-940, hsa-miR-9500
